Organism: Drosophila melanogaster
Source: Alliance of Genome Resources disease annotations
Evidence codes: IEA electronic annotation

Associated genes (1):
- RecQ4 (RecQ4 helicase): implicated via orthology, IEA based on RECQL4 (Hsa)

Disease: rapadilino syndrome
A syndrome that is characterized by radial ray defect, patellae hypoplasia, cleft palate, diarrhea, dislocated joints, limb malformations, long nose and normal intelligence, has material basis in homozygous or compound heterozygous mutation in the DNA helicase gene RECQL4 on chromosome 8q24.
Identifier: DOID:0050774
Synonyms: radial and patellar aplasia; radial and patellar hypoplasia
Parent terms: is a autosomal recessive disease; is a atrial heart septal defect; is a Rothmund-Thomson syndrome; is a Congenital Limb Deformities; is a Dwarfism
